Organism: Homo sapiens
Source: miEAA, NPInter mature

microRNAs (29):
hsa-miR-106a-3p, hsa-miR-1306-3p, hsa-miR-130a-3p, hsa-miR-139-3p, hsa-miR-142-3p, hsa-miR-144-3p, hsa-miR-190a-5p, hsa-miR-190b-5p, hsa-miR-193b-3p, hsa-miR-20b-3p, hsa-miR-216a-3p, hsa-miR-223-3p, hsa-miR-224-5p, hsa-miR-23a-3p, hsa-miR-23b-3p, hsa-miR-23c, hsa-miR-302d-3p, hsa-miR-323a-3p, hsa-miR-372-3p, hsa-miR-374a-3p, hsa-miR-374b-3p, hsa-miR-4458, hsa-miR-4500, hsa-miR-493-5p, hsa-miR-495-3p,
hsa-miR-543, hsa-miR-5688, hsa-miR-582-3p, hsa-miR-93-3p

microRNA set: SNHG6
